Organism: Saccharomyces cerevisiae
Source: YeastEnrichr library GO Biological Process 2018
Set type: genes annotated to a Gene Ontology biological process

Genes (13):
- CTM1 (cytochrome c lysine N-methyltransferase)
- EFM1 (protein-lysine N-methyltransferase)
- EFM2 (S-adenosylmethionine-dependent methyltransferase)
- EFM3 (protein-lysine N-methyltransferase)
- EFM4 (Efm4p)
- EFM5 (protein-lysine N-methyltransferase)
- NNT1 (S-adenosylmethionine-dependent methyltransferase)
- RKM1 (protein-lysine N-methyltransferase)
- RKM2 (protein-lysine N-methyltransferase)
- RKM3 (protein-lysine N-methyltransferase)
- RKM4 (ribosomal lysine N-methyltransferase)
- SET1 (histone methyltransferase SET1)
- SET5 (S-adenosylmethionine-dependent methyltransferase)

Set: peptidyl-lysine methylation (GO:0018022)
